growth factor activity
Gallus gallus, Gene Ontology annotations

The function that stimulates a cell to grow or proliferate. Most growth factors have other actions besides the induction of cell growth or proliferation.

Identifier: GO:0008083
Parent terms: is a receptor ligand activity
Aspect: molecular function
Evidence codes: IBA biological aspect of ancestor; IDA direct assay; IEA electronic annotation; ISS sequence or structural similarity

Genes annotated directly (5):
- IL12B (interleukin 12B): contributes to, IEA
- PTN (pleiotrophin): enables, IDA PMID:1550956; IEA; ISS; IBA
- FGF1 (fibroblast growth factor 1): enables, IEA; ISS; IBA
- EPGN (epithelial mitogen): enables, ISS; IBA; IEA
- IL12A (interleukin 12A): contributes to, IEA | enables, IEA

Genes annotated directly: enables, IBA (8):
BDNF, BTC, CSF3, EREG, GH, NGF, OSGIN1, OSGIN2

Genes annotated directly: enables, IEA (51):
- ADMP (anti-dorsalizing morphogenetic protein)
- LOC112532694 (bone morphogenetic protein 7-like)
- JAG2 (jagged canonical Notch ligand 2)
- TGFB1 (transforming growth factor beta 1)
- BMP10 (bone morphogenetic protein 10)
- PDGFD (platelet derived growth factor D)
- LEFTY1 (left-right determination factor 1)
- IGF1 (insulin like growth factor 1)
- IL7 (interleukin 7)
- GDF10 (growth differentiation factor 10)
- IL13 (interleukin 13)
- INHBB (inhibin beta B subunit)
- GDF11 (growth differentiation factor 11)
- RABEP1 (rabaptin, RAB GTPase binding effector protein 1)
- GDF9 (growth differentiation factor 9)
- IL4 (interleukin 4)
- AGT (angiotensinogen)
- ANGPTL3 (angiopoietin like 3)
- AMH (anti-Mullerian hormone)
- PDGFA (platelet derived growth factor subunit A)
- BMP5 (bone morphogenetic protein 5)
- PDGFB (platelet derived growth factor subunit B)
- IL5 (interleukin 5)
- TGFB3 (transforming growth factor beta 3)
- FGF14 (fibroblast growth factor 14)
- MSTN (myostatin)
- GDF6 (growth differentiation factor 6)
- FGF7 (fibroblast growth factor 7)
- BMP6 (bone morphogenetic protein 6)
- BMP7 (bone morphogenetic protein 7)
- BMP4 (bone morphogenetic protein 4)
- FGF13 (fibroblast growth factor 13)
- BMP2 (bone morphogenetic protein 2)
- TGFB2 (transforming growth factor beta 2)
- INHBE (inhibin beta E subunit)
- BMP15 (bone morphogenetic protein 15)
- VEGFD (vascular endothelial growth factor D)
- LOC107049250 (inhibin beta C chain-like)
- BMP3 (bone morphogenetic protein 3)
- NODAL (nodal growth differentiation factor)
- GDF3 (growth differentiation factor 3)
- FGF18 (fibroblast growth factor 18)
- INHA (inhibin alpha subunit)
- INHBA (inhibin beta A subunit)
- BMP8A (bone morphogenetic protein 8a)
- FGF12 (fibroblast growth factor 12)
- PDGFC (platelet derived growth factor C)
- CSF1 (colony stimulating factor 1)
- GDF15 (growth differentiation factor 15)
- GDF5 (growth differentiation factor 5)
- GDF2 (growth differentiation factor 2)

Genes annotated directly: enables, IBA; IEA (6):
- TGFA (transforming growth factor alpha)
- EGF (epidermal growth factor)
- FGF10 (fibroblast growth factor 10)
- CNTF (ciliary neurotrophic factor)
- HBEGF (heparin binding EGF like growth factor)
- LIF (leukemia inhibitory factor)

Genes annotated directly: enables, IEA; IBA (20):
- IGF2 (insulin like growth factor 2)
- FGF9 (fibroblast growth factor 9)
- VEGFC (vascular endothelial growth factor C)
- NRTN (neurturin)
- FGF6 (fibroblast growth factor 6)
- GDNF (glial cell derived neurotrophic factor)
- VEGFA (vascular endothelial growth factor A)
- FGF23 (fibroblast growth factor 23)
- A0A8V0XH48
- FGF19 (fibroblast growth factor 19)
- FGF16 (fibroblast growth factor 16)
- FGF4 (fibroblast growth factor 4)
- FGF3 (fibroblast growth factor 3)
- FGF8 (fibroblast growth factor 8)
- ARTN (artemin)
- FGF20 (fibroblast growth factor 20)
- MDK (midkine (neurite growth-promoting factor 2))
- FGF22 (fibroblast growth factor 22)
- PGF (placental growth factor)
- FGF2 (fibroblast growth factor 2)
